Relations of Homo sapiens HS3ST3A1 in MSigDB transcription factor motif sets, through Pathway Commons

HS3ST3A1 has its expression controlled by ATF1; ATF2; ATF3; CREB1; CUX1; DBP; E4F1; HOXA9; JUN; MEIS1; MYC; MYCN; RXRB.